Factor: FANCD2 (FA complementation group D2) (part 3 of 3)
Species: Homo sapiens
Database: GTRD 20.06
Method: at least one ChIP-seq meta-cluster of the factor in the promoter, -1000 to +100 bp from the transcription start site

Bound genes, continued:
COL24A1, HNRNPCP3, RNU6-770P, INTS3, ENSG00000230929, ARMH1, SNORD77B, AC016700.3, RPL23AP29, ELAC2, XRCC5, PREPL, AL133304.3, KRT5, FZD3, HNRNPA3P5, ZNF423, CEP95, TOMM22, TSPO, JAG1, AC015795.1, LINC00391, ABLIM2, PKLR,
ENSG00000232240, PPP1R21, RASSF1, LINC01700, ENSG00000254884, GAD1, KRT14, CCT3, ENSG00000235924, TRBV12-2, RNA5SP98, KBTBD11-AS1, DLX3, AC008937.3, RPL35P5, RN7SL817P, RPS15AP4, LINC01013, CKS1B, AIFM1, ENSG00000235357, GUCY1B2, RNU6-1165P, AC007278.1, RPLP0,
ENSG00000251689, LOC124901507, YLPM1, OSBPL9, FAM193A, ENSG00000213956, LOC101927847, C15orf61, ENSG00000197182, OR1D2, ENSG00000278543, AL590490.1, TKTL1, TAB2, KDM2A, COMMD6P1, USF1, ADCY3, MAGEB18, WDFY1, MXRA7, ENSG00000266824, LINC01260, SVIP, ENSG00000276841,
ANKRD7, ENSG00000236550, PHGDH, BCO2, MCRS1, SRGAP2, PCSK6, KRTAP23-1, APEX2, MIR2054, MRPS15, LOC105379327, ENSG00000283234, ENSG00000224761, SNUPN, PALB2, MAP3K6, ENSG00000224273, RPPH1, SPATA2P1, SCAMP1, KANSL3, TTC28, CNGA3, TAMM41,
CD2AP, UNC5C, ENSG00000255441, TP63, ENSG00000267170, FAM107A, ZNF584, GVINP1, KLHL27, RN7SL444P, DPP8, AC092125.1, HDAC11-AS1, AKAP7, ENSG00000231139, LOC124902815, EIF4EBP3, KMT5B, ENSG00000223672, ENSG00000241651, ENSG00000259171, ERMAP, ZSCAN2, ZBED2, RHEB,
LINC02704, AP3B1, ZNF678, NPHP3, ZNF747, AC087612.1, PYGM, AC099063.1, LINC01255, HGS, DDX17, GLRX3, MPP2, PTCD3, KRT18P6, SESN1, CLPTM1, INTS10, SNCB, SCRN2, PSMA3, TRAV22, IPCEF1, RN7SKP18, EIF4E2,
ENSG00000231170, AL132857.1, ZNF665, SLC4A1AP, ARPC1A, MTCO3P21, GIGYF2, AHCYL1, CIDEB, WNT5A, AEBP1, ZBED5-AS1, MINDY3, SCAF11, SEC62, AC015912.1, ENSG00000223511, TCF7L2, ENSG00000202360, ITPRID2, ENSG00000225808, ENSG00000272455, TXN2, OR11N1P, PPP1R42,
RASL10A, ENSG00000151327, FHIT, ENSG00000272523, MTREX, LINC01722, ATXN7L2, ANKRD28, MYBBP1A, RNU6-61P, SGSM1, LOC105371335, RNU1-64P, CSTF3-DT, ENSG00000280047, GFER, XRCC3, RNA5SP74, LGMN, ENSG00000281311, RNU6-1176P, UBR5, ENSG00000259378, PSRC1, LRRC49,
ATP1A2, LOC101927608, ENSG00000253114, NPL, MIR3529, RPS27AP3, CBLIF, KPNB1, ASPSCR1, AC114954.1, SPRYD3, ENSG00000226783, STUB1, ENSG00000213332, YTHDF2, PIRT, ENSG00000235790, ADAR, MIR581, FMO2, AGAP3, DYM, ENSG00000273154, ENSG00000223398, IZUMO3,
RARA, BOC, ENSG00000267282, JAKMIP1, MTERF3, ENSG00000224149, NOL4L-AS1, GUCD1, TANC1, FIZ1, CALCOCO2, MGAT4EP, RNU7-70P, RPL7L1P9, ENSG00000225745, ENSG00000187481, ENSG00000255292, SMARCD1, FNBP1L, H2AZ2-DT, MCMDC2, SLC24A1, NUP133, SH3BGR, SMOC2,
STRBP, BRD7P1, SLC39A11, ENSG00000258288, AC026202.2, DGKH, AC018926.3, RNU7-52P, COLGALT1, ENSG00000181705, AC105398.1, ACSBG2, TNC, CEMIP2, AL096799.1, OXSM, AC024475.1, AL354811.1, ENSG00000230777, XPO5, MAPK6, BCL2L13, RN7SL132P, NRCAM, GADL1,
PCBP1-AS1, ENSG00000261831, AP1B1, RN7SL209P, AP003354.2, NRAL, DENND1C, CLEC2D, NFIA, TUBG2, ENSG00000233514, AP001626.1, CKAP5, ENSG00000213016, DEPP1, PDXK, NXF3, MSI2, NCEH1, RPL19P18, KCTD13, ENSG00000223745, AC005537.1, TOX3, PIK3R5,
RNA5SP468, CBX3, NDUFA6-DT, NMRK1, PI3, TMBIM6, MICF, PSMC1P4, ENSG00000233547, REG3A, ENSG00000278324, FILIP1L, DHX38, SLC38A10, KRT18P28, ELAVL1, ENSG00000223544, RPS6, LOC107984010, LINC02526, NBEAL1, GALNS, NTRK1, EVX1-AS, AL450322.1,
PTPRN2, FAT4, ENSG00000228247, ENSG00000256377, AC098868.1, SEC14L1, UBA52, TUBB4A, CRYBG3, VPS35L, CSAD, AC231533.1, ENSG00000275625, AGRN, LINC02355, COX4I1, MRPS33, RO60, VPS8, WDFY4, LINC02524, DNAH17, BLOC1S2, PSMC3IP, ENSG00000280893,
ACTR3B, GAL3ST1, NF1, ENSG00000224357, AC069234.3, LOC105375638, ENSG00000235267, TTN, NDE1, LOC100421658, AC108125.1, DENND4C, TMEM64, HIF1A, LRRFIP2P1, ENSG00000279212, LOC102546299, ENSG00000228285, AL133368.2, HTATIP2, SEMA5B, CACNA1G-AS1, CDK4, HARS1, TAS1R1,
ARFGEF3, ZNF593, AL121652.1, LINC01619, BBS1, SDHC, PSTPIP1, HS6ST2, ENSG00000230118, RN7SL802P, NEO1, OR6K4P, ENSG00000276805, ADAMTS18, RNU1-100P, ENSG00000237550, ENSG00000180019, BRD7P5, ANKRD34C, ENSG00000257062, WDFY3-AS2, UBE2V2, QTMAN-AS1, RBM41, AKR1C4,
SLC12A8, MIR1227, AC090802.1, C5orf24, EME2, ING5, SWT1, C6, FLYWCH1, AC008735.4, MVK, MYZAP, PLAU, SIDT2, MTND2P22, TBL3, RGS7, GLUD1, AC138956.2, ATG3, DDIT4, ENSG00000183122, STEEP1, CHCHD3, MAP2K1,
ENSG00000213131, TAOK3, HCLS1, GLB1L, ATP8B1-AS1, RRP1B, EIF3M, FAM174A, ENSG00000260223, TOB2, PARP12, MIR3174, SNHG16, GRAMD1A, CAPNS1, TLCD4, MICB, ENSG00000221711, ZFTRAF1, NASP, DNAJB6P6, HDAC11, GFPT1, ZSCAN30, PDZD8,
GPHB5, JAM3, AL450270.1, ENSG00000242598, MIR762HG, ACVR1B, PALS2, ABCC12, KRABD1, FURIN, ZNF488, ENSG00000279034, ENSG00000204055, ENSG00000185960, CYREN, RPL12P26, MTMR4, SUGCT, CCT5, GRAMD1B, FLVCR2, MECP2, CREM, HOXC12, AL353803.2,
HNRNPH1, ENSG00000259088, ZBTB14, YY1, NDUFAF2, TRIM62, ENSG00000236562, CCDC102B, AC246785.3, AL365356.4, QSER1, TBX10, AL137804.1, TMEM245, RNU4ATAC11P, PRDX3, DUSP23, ENSG00000259363, BRINP3-DT, NOM1, RGS10, TEX13A, LZTFL1, AL359922.2, SNORD38B,
GMFG, BRF1, UBQLN3, ITPR1, PPIP5K2, SUMO2P12, AC005871.1, MTND2P33, MARF1, PAM, PXK, C9orf85, MIS18BP1, TMCC1-DT, RPL10P4, PLAAT4, MRPL11, KHDRBS3, TMEM209, ADD3-AS1, ENSG00000273049, AC113146.1, RFC1, MTBP, RPL12P40,
ACIN1, RNF157, ATAD5, RBFA, AC009133.4, BISPR, BX322559.1, MAP4K3-DT, ENSG00000282381, STPG1, VCP, VARS2, RNA5SP34, ENSG00000232369, CDSN, RCC1L, ARID4B, ENSG00000235677, LBX1, AL451048.1, TMEM150A, SLU7, DANCR, H1-9P, FOLR3,
KAT5, AC004257.1, CT69, PCSK1N, B4GALT3, ENSG00000168852, AC002128.2, SKIC3, MS4A8, ENSG00000267129, AC020718.1, BAZ2B, TRABD2B, CYP17A1, NXPH1, RPL22P20, ASCC1, ATXN7L3, C8orf44, PAPOLG, TAL1, SNRPFP3, ADD1, ENSG00000227329, ENSG00000213755,
CYP1B1-AS1, CNBP, LOC100420228, TLK2, ENSG00000229407, ADCY4, Z95114.1, ARHGAP22, LRP5L, BEST3, SPP1, CCDC191, COMMD4, BTNL9, ENSG00000249237, LOC105372035, DDX41, AC110491.1, SPMAP2L, FAM174A-DT, EDARADD, CGGBP1, ENSG00000237860, DNAH1, ENSG00000213872,
MIR325, AP000777.2, CHRM3, RNF41, AL353804.1, MIR194-1, TAP1, ENSG00000278954, GDF7, PRPF40B, SCUBE2, PPP1CA, MBOAT2, KCNK1, RN7SL560P, OCLN, GOLGA2P11, DLG2, TMIGD3, MIR1277, NPM1P40, ENSG00000283402, ZC3H4, SMPDL3B, AC097461.1,
FXYD7, ENSG00000265750, ENSG00000254063, RASA2, ENSG00000224640, GSEC, ENSG00000236606, SLC2A5, ENSG00000225078, UBL5P1, CEP164P1, TSNAX, HCN3, MOCS1, SP6, ENSG00000259461, UBE2E3, CCDC12, PHLDB3, CFAP70, RNU6-263P, SCAMP4, CFLAR-AS1, RNFT1, KRT18P13,
MAIP1, SAMD4B, CMC2, FBXO34, TSNAX-DISC1, REG4, UBAC2, AC104985.1, GRK5-AS1, SF3B1, AC026391.1, CYP2E1, RNU6-349P, PPP1R11P2, FMN1, DMRTA1, PCOLCE, ENSG00000277876, ENSG00000269021, ENSG00000228956, USP4, EWSR1P2, DPF2, ZNF219, ENSG00000283010,
HFE, PSMA6P3, ZNF142, CD81, DDX18, CFAP119, RBM4B, ENSG00000224415, ZEB2, ENSG00000270980, TMEM140, ZFHX2, DCAF8, GLUL, ENSG00000262870, FADS3, ENSG00000266306, DNAAF9, SNORD38A, GAS2L3, GPR158, PACRG, ENSG00000227625, NMUR2, MALSU1,
NR2F2, ENSG00000237945, KLHL10, ENSG00000237842, DCTN1, ENSG00000229911, TTC7B-AS2, ENSG00000280087, RAP2B, RNU6-638P, ENSG00000255147, LOC105376034, AC009509.2, ZNF654, MAPK10, FIGLA, ENSG00000249425, LOC124902596, ENSG00000259931, DVL2, EML6, ENSG00000253111, MAEA, ANK1, EXOC6,
AC022140.1, ENSG00000226032, ENSG00000280099, VRK1, MIR6752, AC106820.4, BPGM, LOC112268270, SRC, CDH24, AC021016.3, POLM, SPRR2G, ENSG00000237978, CEND1, RUNDC3B, SMUG1, DHRS7B, TMEM246-AS1, AC005609.4, ADSL, ABCB10, AL359091.5, RDXP3, RAP1GAP2,
SLMAP, STAP2, HSPD1P5, HTR3B, HDAC8, ZCCHC9, RNU4ATAC13P, OR2G1P, COL20A1, SMAD4, ENO1P3, PJVK, H1-1, TBX4, SNORA38B, COL14A1, AC005253.1, PLP1, AC063979.2, AL365273.1, PIWIL1, GZMM, RPL39, ETV4, PKIA,
FANCM, RNU6-321P, FAM199X, ADAM15, RCAN1, SLC25A25, MAP2K2, EME1, AQR, LRRN2, NDUFA1, BLM, ZNF765, ENSG00000283156, MIR3663, CD46P1, MRPL3, ST13P15, TBPL1, ENSG00000274055, KBTBD3, FANK1, ZNF232, ANKHD1, MRPL4,
CPA1, TRIP10, RASSF4, ENSG00000213440, RNU6-75P, AC012360.2, TLR9, KRT18P32, ENSG00000280360, ECE2, RN7SL220P, AC009137.1, TUBB2B, CDKN2D, ENSG00000251569, STMND1, NXN, RNA5SP340, TRPV1, MTMR11, ZBTB20-AS5, KDM4C, LUC7L3, ENSG00000226445, ZC3H11B,
LILRB1, LDB2, BCL2L12, LARGE2, KIZ, PYGB, PHYKPL, AC016396.2, KDM6B, HSPA8, LAMTOR3, PPIAP56, WAS, AC007347.1, ENSG00000226532, PPP1R3C, LINGO2, RPS17P16, SORCS1, XPNPEP3, IQUB, ENSG00000281655, ENSG00000232412, CYP26A1, ENSG00000257894,
NCAN, ENSG00000151067, TARBP1, RNA5SP514, HIVEP2, ABCA10, ENSG00000278985, GRINA, PGAP2, CRIM1, RPL7AP36, AC117394.2, ST6GALNAC4, ENOPH1, LSAMP, PLPP3, PPIA, ENSG00000276100, LINC01359, ASTE1, SNORD1C, SNHG3, GPSM1, MBD2, ENSG00000217680,
ZNF607, AC022367.1, RBM8A, PEX39, LIN7C, CST11, AC092669.1, LINC01776, AKAP9, PHKA2, ENSG00000201010, AL513327.3, PHF20, RNU6-792P, POLR3E, ENSG00000269188, CDH8, SNORA21, AC004771.3, MMS19, AJAP1, ENSG00000232281, ENSG00000231684, TIPARP, PYGO1,
DMD, GRM3, POU6F1, CROT, ENSG00000258090, AKAP13, AGK, GPR176, AL138916.2, IGF1R, ENSG00000273998, AC099786.1, EHBP1, CCDC88C, ASXL1, LRRC46, ENSG00000228791, GRM1, SOX12, ZDHHC24, ARIH2, AL138895.1, PIN4, TRBJ2-5, POC5,
GFPT2, PTH2R, BAIAP2-DT, EIF2B3, SMG6, ENSG00000100101, TBL2, ENSG00000219387, ENSG00000279469, ENSG00000259481, ENSG00000235058, PARVB, ENSG00000250519, VASH2, ARF1, CD47, TMTC3, AL929288.1, LOC124903387, BTBD7, LOC100533706, GOLM2, RNASE6, SNX5, WRNIP1,
UGT2B4, STARD3, MRPL52, RSF1, ENSG00000259180, DZIP1, DLST, GUSBP11, VCPIP1, GS1-24F4.2, ASS1, LRRC7, ENSG00000258538, LARP1B, CNOT10-AS1, ENSG00000249002, EXO1, AP001434.1, ENSG00000274845, ENSG00000257803, AC254629.1, AC092535.4, SLC37A1, FDPSP5, RASSF6,
ENSG00000272407, RN7SL698P, MAP1LC3B, HENMT1, LINC02851, ENSG00000254447, ENSG00000257360, LYPD4, ENSG00000224222, KRR1, FLACC1, AC087477.3, ENSG00000219806, MIR4428, ALDH7A1, AC079349.1, ENSG00000270993, ENSG00000213997, SMG1P3, THBS2, AL662844.4, VCL, ENSG00000250356, DYNC2H1, ELF1,
RAET1E, KCNQ5, ENSG00000228323, AC020663.2, AL109811.4, SRP68, ENSG00000232230, RIF1, ZDHHC18, LINC00364, LINC02610, ALKBH5, ENSG00000255899, AC139718.2, MSL3, MIR378G, EXOSC8, EPB41L2, LINC02667, HNRNPA1, ENSG00000279171, ENSG00000236542, BZW1, RPL35AP, TNXB,
OVCA2, DSTYK, GPAT3, RPL39P16, CLVS1, TUFM, RGS11, NDEL1, PSAT1P3, SMURF1, DESI1, GPR75-ASB3, CELF2-AS1, DHX57, ENSG00000185031, ENSG00000230310, GIT1, ENSG00000270813, DAZAP2, CASK, NPY5R, INTS8, CZIB, H3P21, LINC02749,
AC005832.1, ENSG00000273701, TMA7B, AC024257.1, MMP2, LOC390251, BBC3, MGAT1, PMPCA, BCAS3-AS1, MIR5694, SKA2, RNU6-379P, RNF151, RPL12P45, NHLRC4, RNU6-1231P, LINC01551, TMEM107, DMAC2, FAM151B, AL512488.1, ACSL4, ITGA2B, ARL14,
DAB1, SEPTIN11, RNF121, TRMT44, ENSG00000260682, RBPJ, MTND3P7, TUBD1, AP3B2, SFXN5, GLB1L3, TMEM95, ENSG00000250826, CRLF2, MGMT, FHL1, LOC124900275, TFIP11, SGTA, MTPAP, PRC1, LOC124901449, SIL1, ENSG00000266086, TMEM117,
DNAJB5-DT, AC093152.1, OTX1, AC025442.1, SLC9C2, MIR2909, POGLUT2, CHL1, ENSG00000264589, PAICSP2, AL162734.1, VPS13B, PSD, ZSWIM9, AC011352.1, HS3ST5, MFAP5, F12, METTL1, RPL32P3, DDAH2, ENSG00000266899, MGLL, MTND6P17, SLC16A12-AS1,
MTCP1, WASF3, C1orf74, ENSG00000280067, DERL2, HERC5, ANK2, ANGEL1, PAWR, NSFL1C, ENSG00000267765, FKBP15, CHIT1, SLF2, PLLP, TMEM243, C1orf52, LINC02389, BAG2, SNORD100, ARMCX2, RN7SL176P, SFXN2, ERO1A, HAUS7,
FTLP19, PRKD3, ITGB3, AC005828.3, AGL, EIF4A1, LINC02622, RBP3, EYA4, MEDAG, CRYGS, CTNS, TM4SF20, LINC02395, HNRNPH2, MIR3942, PCDH10-DT, INO80E, ARFIP1, TGFBRAP1, TTC4, TMPRSS11E, RNF13, ADAT3, MTMR3,
CALHM3, ENSG00000175170, TMEM98, CLCN7, COX16, RN7SL67P, ENSG00000105988, ANKFY1, RNU6-476P, AL512408.1, ENSG00000279036, ENSG00000262481, ENSG00000237054, RC3H1, AC114956.1, ENSG00000252045, ATP5F1AP4, C6orf132, MAML2, LINC00504, ENSG00000221571, LOC102723341, RPL23AP74, TDRD7, ENSG00000241478,
ARMC3, AL357033.1, GABARAPL2, ARHGAP26, TBC1D2B, ENSG00000225333, HADH, RPL21P47, AC093766.1, PTGDS, OR2H1, DYRK2, CHPF2, MIR4300HG, RCOR3, ENSG00000254246, SNAP23, PSMD6, LOC105371430, RIMKLB, ENSG00000255311, ELP6, GALM, AZI2, RPS2P20,
TRAV20, ENSG00000271428, EP300, AL078581.3, FRS3, ENSG00000250740, TTI2, MMP3, RNU7-41P, ZNF750, RNU6-657P, HAX1, SCAP, NLRC5, CASP2, KLF7, GPR162, PSMB9, USP41P, ABAT, SF3B2, LMO3, BHLHE22-AS1, LIG1, AK2,
AC019209.3, AC023302.1, REPS1, CRLS1, CABYR, PRKACG, AC079354.2, POU2F3, ENSG00000250678, IFT81, ENSG00000235008, ENSG00000205433, RN7SL107P, AC005856.1, NEK2, KCTD6, SELENOO, AL049597.2, ZNF148, GCSAM, GOLGA7, MYL11, ENSG00000231550, SMARCE1P3, IQCH,
TAOK2, RPL31P49, RN7SL125P, MSI1, MYD88, DNAH9, C1orf105, RSPH1, ERN1, MTCO2P15, SALL4, HPCAL1, PSMG3-AS1, UNC5B, COQ10B, CABIN1, PEX26, ANG, SLC25A23, PCYT2, TOB1, AP003031.1, ENSG00000276229, METTL5, ERICH3-AS1,
EEF2K, ENSG00000260018, GEM, TM2D3, NCKIPSD, ENSG00000236409, RN7SL320P, MTCH2, MAFK, LINC00964, SNORD61, LZTS2, CLNS1A, SLC4A2, CDH13-AS2, DHX40, TMEM185B, CMC4, TSPAN7, CR1L, TRBV5-6, ENSG00000272459, GPATCH4, ECEL1P2, EFCAB10,
AARS1, DNAJC13, ROGDI, MFAP3, IKBKE, TRIR, COL11A2P1, GYG2P2, ENSG00000279515, SEC23A, EML4-AS1, TSNAX-DT, ENSG00000188280, COMMD3, ENSG00000196826, VPS37C, RNY3P9, PTGS1, KCMF1, KLRC1, ENSG00000233047, CHRM1, ERAP2, BST1, RNPEP,
FAIM2, ENSG00000278999, C9orf40, AASDHPPT, SEMA3E, DHX30, PGM1, ENSG00000262316, TASOR, SAR1A, MAP1LC3B2, MGARP, RNU1-74P, ENSG00000228054, GPR161, ENSG00000259826, PSME3, DCAKD, ENSG00000226419, PPP1R1B, AL023806.1, EBF4, NDUFA11, NKX2-3, SENP2,
NELL1, CTNNBL1, NTSR2, UBXN1, GDPD1, MCM4, AC239800.2, OSBPL10, ZNF714, LINC02530, LOC124903808, PER2, PTPN21, SNORA13, ARHGAP6, GDPD4, RFC2, ZRANB2, GDF5, ETF1, ZNF266, PTGER4, RNU6-1007P, SUGT1-DT, ZNF280C,
ATRX, AZIN1, DDX52, CPEB1, FBXO22, SNORA35B, USP20, ENSG00000257576, ANXA7, LIPA, SNORD21, IFIT1B, AL078645.1, RPL23AP6, AC005696.2, ENSG00000227064, ENSG00000223458, LTV1, KEAP1, AC004233.1, CRTAC1, HSPA8P8, IPO9, BRPF3, ENSG00000256827,
CYLC1, LINC01581, MOB4, RCC1, TMEM9B, RAI14, CLDN18, ENSG00000280332, ANKRD42, KCTD2, ENSG00000231344, TIMM22, CYC1, ZNF730, RNF169, PIP5K1B, HP1BP3, LNPK, ENSG00000234228, COP1P1, ENSG00000224366, C5orf15, UNC119B, UBR4, AL162171.1,
CLVS2, GAL, ENSG00000255664, UBXN7, SUB1, RNU6-993P, NRG1, MRPL15, LINC01810, C1orf21-DT, AL512506.1, AL450990.1, AD000671.3, ANAPC7, DPH1, RN7SL688P, PPRC1, GPA33, AL096803.4, NLGN1, INS, HLA-Z, LMAN2L, BSNDP4, SNRPD3,
TVP23CP1, COL9A1, VEZF1, CAPN2, DMRTC2, DMP1, FBLN7, TEX2, NOSTRIN, AKTIP, HNRNPA3P14, BHLHE40, AC245014.3, PARP10, OR6M3P, ENSG00000004866, MCFD2, FBXW7, RNU6-9, HSPA14, KCTD21-AS1, ENSG00000272160, USP34, RNA5SP104, AC108156.1,
LINC00641, BTBD1, THAP10, DYNC2I1, ZFHX4-AS1, AL391863.1, YOD1, AL590714.1, PFDN4P1, ASIC1, EPN1, KLHL13, UVRAG, H2BW1, TRIM8, HOXA10-HOXA9, MIR1827, SYT11, SNHG25, OBI1, WDR35-DT, RN7SKP141, MPHOSPH9, CLUL1, BANP,
EPN3, RPL3P4, ARMC8, DLGAP4-AS1, AC020651.1, DEGS2, ZNF274, HSD3B1, AC090023.2, ANXA4, ENSG00000224144, DNAI4, RPAP3, DLG5, ENSG00000270960, OCEL1, SNORD10, ARHGAP27, GZF1, LINC01562, RPL18AP12, AC022001.2, ENSG00000235285, ENSG00000280561, RIPOR2,
ST13, ENSG00000258212, LOC124900182, MYL4, EXOSC10, XTBD1, LOC105370169, MORN3, SUGT1, FLNB, AC112907.3, CCDC74A, MYO1C, NME2, PRMT2IP, FKBP8, ZRANB2-DT, FBXW8, FGF13, MAFF, CCDC171, FBXL15, ENSG00000225632, TMC5, ENSG00000234569,
ENSG00000266718, NCOA3, SYTL2, FAM184A, COQ8B, LYZL2, CCAR1, ENSG00000281039, SF3B3, KRTAP4-6, DYNC1LI2, LIMA1, PNPT1, COMMD9, STK38L, PLRG1, LOC441887, ENSG00000234925, LRRC8B, LAMTOR5-AS1, MIR6825, RCAN3, OR10J2P, GATA3-AS1, MRPS7,
PPIL4, SLTM, ACSM3, CYP2S1, LOC101927692, ACTN3, MT1X, MTA3, ENSG00000213561, RNU5F-8P, RHPN2, COPS7B, LOC100422640, ENSG00000241456, RNH1, URI1, HIPK1, ZNF513, IER2, ZNF277, RNU6-1066P, CALD1, ENSG00000273637, RER1, TFAP4,
MAPRE3-AS1, ENSG00000235756, ENSG00000225142, AL161752.1, TFB2MP1, GORASP1, MEF2D, DHRS7C, PBXIP1, WDR7, DHRS4, DSCC1, SHANK1, KCTD19, AGAP2, AC008708.1, AL513348.1, Z95114.4, PHLDA3, YPEL2, POPDC3, MIR569, GCM1, AKT3, TRIM11,
TNFSF9, ACAP2, C1QTNF1, ALOXE3, ANK3, TRIM33, LOC124900469, ENSG00000232931, AMHR2, PNPLA1, HSP90B3P, CENPK, GIPC2, AC026471.1, STXBP1, MSC, ENSG00000239280, ENSG00000236538, SECISBP2, WDR19, PPIAP41, RNF216, ENSG00000224040, SLC23A3, AC008738.1,
AC084357.2, ENTPD3-AS1, RPL14P1, RBBP4, OAS2, NOX4, FAM114A2, GPER1, ENSG00000280024, KCNA3, HNF4A-AS1, ARHGAP36, RNU6-1075P, POU2F1, FOXN2, TNNT2, STX18, RAB2A, PGAM1P11, ENSG00000242162, ENSG00000225302, ENSG00000120341, STAT4, TRIM37, SLC25A5,
KCTD15, PPHLN1, ENSG00000259132, UQCRC1, TENT5A, NR1I2, ENSG00000204860, PLOD2, NELFA, AC002310.4, ENSG00000267750, LOC124905068, CFAP58-DT, ENSG00000263063, ENSG00000269737, TSSC4, ACACA, RTL3, ELOVL2-AS1, RBMS3-AS2, TRIM16L, ENSG00000265798, HRG, TMEM139, ENSG00000271560,
CD109, RPL7P5, SATB2, ACTR10, APLP1, FBXO46, RNA5SP215, ZNF568, AC090518.1, CCDC9, NPAP1P6, GAB1, ENSG00000274819, PCM1, CDH18, COA3, STAM2, KIF15, THBS4-AS1, ENSG00000215158, LRRK1, ENSG00000214465, CHADL, MIR3660, XIST,
ATXN2L, C19orf47, CLEC4M, MOV10L1, FOXD3-AS1, MTO1, AC007881.3, MRPL54, RN7SL784P, SEC61A2, LINC02180, ZNF234, ENSG00000243085, LOC107985579, CFAP276, PPP3CB-AS1, NPIPB2, KATNAL2, CBLN3, ENSG00000255093, TAFAZZIN, HAPLN2, LINC00857, CCNG2, CHRNA5,
GAK, CAMSAP3, HSD17B12, RASSF8, GALNT5, ENSG00000270726, MYBPC1, ENSG00000271099, ENSG00000267261, SGSH, ENSG00000264070, RRBP1, MICAL3, FOXO4, ZNF620, CDHR5, MMAB, PHKB, UPK2, ARHGAP44, TMEM265, RNA5SP452, SRGAP3, ENSG00000236430, ZCCHC7,
PELI1, HPX, PDCL3, CLTCL1, LOC124901165, AC092162.2, AC005154.3, AL356133.2, CHST15, MTCYBP19, LOC100419912, TRAV25, IDH3B, C9orf78, MREG, LOC105375050, PSMA6, AL020997.3, ENSG00000231907, ENSG00000250166, ENSG00000229336, ZNF385A, MOAP1, SNX10, ENSG00000236827,
ENSG00000197536, ALDH6A1, AC090844.2, EPM2A, LOC100289479, MBD3, FYN, NADSYN1, BRMS1L, ACTR1B, CUTA, ENSG00000227722, TTC9-DT, BOLA2P3, GPBP1L1, RPL7AP5, ZNF169, PTPRN, LINC02609, GCG, TRIM51JP, NCAPD2, PSMB5, ELL2P3, RBBP6,
AL359551.1, EIF3KP2, RNU6-1260P, LINC02953, CHAF1B, MIR1252, TCEA1P4, EHF, AL035425.2, FBXL19, DNAJC12, PPIAP88, CCDC197, CLEC4D, TBX1, MRPL36, ENSG00000280776, TRA2B, CDK2AP2, PSMB6, TF, RNF32, LOC102723896, ENSG00000236307, LOC101930276,
TAPBP, RNVU1-14, CDC14A, TMEM253, CEACAM1, ZNF521, SPAG4, DPY19L2P1, RN7SKP52, METAP2, GATD1-DT, SHPRH, VAMP8, SLC18A2, MED13, YPEL3, ENSG00000233511, FXN, WDR59, SNORD11B, HS3ST3B1, SDS, ENSG00000132832, ESYT1, AC004528.1,
ISG20, MIR3667HG, ENSG00000197376, ENSG00000181355, NDUFA10, PRKACB, RBFOX2, MIS12, PCNX2, ENSG00000223586, ENSG00000240156, AC010542.4, PPP4R3A, AL390778.1, RNA5SP166, PRR4, FMNL3, TP53BP2, NT5C3B, RND2, FYCO1, CFAP418, ENSG00000243225, TMEM145, CCL3-AS1,
OTUD7B, NYX, NOVA1-DT, CUL4A, ANKRD27, AC097504.2, AC008154.1, SPTLC2, SLC47A1P1, AC009318.2, KCNIP1, WRAP53, ZACN, ITGB2-AS1, CATSPERE, ELOC, HAO2, RPS21, CRTC3, ARHGEF9-IT1, TRBJ2-4, RPS10P26, NGLY1, ENSG00000223657, ENSG00000255377,
ANXA11, AIMP1, ROR1, AC007100.1, ENSG00000220666, USP54, SAE1, CAPN1, LEPR, NOL9, SSBP3, ENSG00000213370, TRBJ2-6, HAND2-AS1, MIR124-1HG, ENSG00000281527, RNU1-83P, ALKAL1, KDELR2, ENSG00000279087, ENSG00000226779, ENSG00000248590, ZNF69, RAI1-AS1, CADM1,
TGFBR3, FAM91A1, TMEM63A, SLC6A1-AS1, KRTAP3-4P, ARC, DDB1, HNRNPLL, RNF215, ENSG00000233396, ADAMTSL1, NUAK1, MIR6889, EDEM1, NGEF, MX2, LTB4R2, UPRT, STAT3, TRIM3, ZMYND15, AC217774.2, ENSG00000235449, CHKA, PTPN22,
AC005096.1, SYT9-AS1, PRCD, LINC00557, TLE5, KCNQ5-IT1, AC024909.1, DSG2, SOX6, FA2H, LINC03048, RNU7-187P, GSTCD-AS1, CYP4F11, ZSCAN12, LOC100420576, INPP5K, RNU6-710P, BECN2, SYT3, TYW1, SMARCE1P5, QTGAL, STIL, ENSG00000280104,
RARS1, FBXO7, RPS4XP16, AC079598.1, RNASEK, ENSG00000261281, USP44, DPP9, ADGRG6, MYCL, ENSG00000241879, CCT6P2, ADGRL1, RHOF, MAP3K20-AS1, CIZ1, LOC124900271, ACTA2-AS1, DIS3, USP42, ENSG00000274836, PLPPR5-AS1, SKIC8, RBKS, Z95624.1,
ANGPTL1, SPATA45, BRWD1, ENSG00000233825, RN7SL585P, PBDC1, EP400, LINC01933, ANKRD12, RPL9P30, MIR9-1HG, ENSG00000260104, ENSG00000249055, ZNF74, SLC8B1, MIR218-1, SLC25A52, ZNF561, EFHD1, ENSG00000220925, IL20, MATN1-AS1, ENSG00000223734, KIAA0319, TRPC4,
ERI3, RNU6-128P, ENSG00000234758, ZSWIM8, SLC26A10P, P2RY6, ENSG00000236480, C10orf88, KBTBD2, STYXL2, AC007619.1, ENSG00000228624, WDCP, PDZRN3, MED16, SYNJ2, C22orf46P, MFSD8, DCXR, RN7SKP270, ENSG00000256799, AL731575.1, RMND5B, AC068389.3, RN7SL37P,
AC243571.2, FOXJ1, CIBAR1-DT, VGLL4, LINC02325, PTX3, TIGD4, AC104984.5, RPS8, ENSG00000261459, TPK1, LINC02762, AC021683.1, SYNGR4, ENKUR, MIRLET7G, CUL7, ENSG00000237138, AL359693.1, ENSG00000228817, TTLL13, RERGL, ENSG00000237882, HELZ, DPM1,
ENSG00000223012, ENSG00000263435, POMT1, ENSG00000259121, DNM1L, MCOLN3, CGREF1, NFYC, SELENBP1, TUBG1, MTND6P12, KCNH6, ENSG00000253445, TRARG1, ALOX5AP, PLAGL1, RNU6-1015P, AC021237.1, ENSG00000224235, ARSK, ADAM22, MIR4678, MISO1, C21orf58, ENOX2,
SLC30A9, VTN, SERPINF2, RBBP9, ENSG00000228348, ENSG00000228814, PEPD, AMOT, ENSG00000251203, PHC2, PDCD4, TRPV6, PXN-AS1, ANKRD46, RNU4-68P, OR10AB1P, CCT5P2, ST6GAL1, ENSG00000186743, AC006974.1, MLLT1, ENSG00000270223, BSDC1, EPHX2, LINC01229,
ENSG00000248101, ENSG00000226209, HDHD5, CUBN, CLEC12B, MTCYBP24, ACTG1P24, PTPRE, PIGW, TTYH2, HMGA1, SNORD28B, ENSG00000226486, PLCE1-AS1, DUSP22, SUCO, RFPL4B, CYB5R2, CNP, ENSG00000250815, FASTKD4, RNU6-1285P, SULT6B1, GALNT2, USP6NL,
ENSG00000229282, CITED2, RASGEF1C, MIXL1, RNU2-19P, ENSG00000253413, RASSF3, GSTM2, CBLN1, ENSG00000279875, RPL24, BBS4, ENSG00000215002, HEATR1, FBXO24, NEURL4, HIVEP1, GTF2A1L, ENSG00000269145, PROSER1, ENSG00000275942, RNA5SP341, CARS2, SNORC, ENSG00000257802,
GPR55, SPTBN4, ENSG00000250761, PCNT, NREP, MECR, GIMAP5, SLC25A45, ACBD7, MCM10, ENSG00000260565, TMC4, USP32, PNP, RALGPS1, VIRMA, PHACTR4, C3, RPRD1A, PGGHG, PURA, PRPF40A, SLC38A9, ATP1B2, ENSG00000243583,
MIR4519, C5orf47, MIR942, SNX7, ZNF561-AS1, AC012358.3, LOC105374971, FCN3, PIGQ, CCDC85C, AC079210.1, RN7SL333P, FAM20A, UPF2, ENSG00000280440, LSM5, INTS6, VTRNA1-1, ENSG00000244295, ULK4, CCDC180, XPNPEP1, MLST8, OR10V3P, CD109-AS1,
VAPA, AC091173.1, ENSG00000236121, DNTTIP2, IFIT5, OR1F2P, ISM2, LINC02175, BECN1, AL022323.3, ARID1A, SLC38A6, AC024337.2, LARGE1, NDUFA9P1, STAG1, AC113346.1, LINC01164, KIFBP, HERC6, SNORA70, MEAK7, KCNH1, NRN1L, RICTOR,
SLC50A1, INTS13, IGKV2D-40, ZNF704, NKIRAS1, HSPA1B, BRSK1, TMEM183A, LINC01616, RNF139, ABCC1, NUDT9, VCPKMT, FOLR1-AS1, BCAS3, GK5, CWF19L1, LINC02961, UBA5, ENSG00000231801, KCNQ1, RPL17P30, FKBP4, EIF5B, ADAMTS19,
ZDHHC5, PTPRC, AL354861.3, PGK1, RNU2-64P, ZBTB7B, WT1, MAN2C1, MYH15, U2SURP, SLC26A11, MEMO1, VPS33B, DOP1A, AL589765.5, TSACC, PEX6, USP47, ENSG00000213488, ENSG00000217488, ENSG00000220378, GSTP1, CDO1, TUBE1, CDK18,
SUN3, FKBPL, TLL2, CBX7, MZT2B, ZNF48, ABCA4, SMARCAD1-DT, CCDC78, AC104823.1, LPO, CSPG5, PDLIM7, LY9, PANK2, BRD2, FGFR1OP2, RMDN2, AL135818.2, CCDC81, ENSG00000235150, TMCC1, TENT2, TRIM54, CHD2,
MYO9B, IKBIP, XPR1, DDX31, SCN8A, ENSG00000273497, AL591503.1, WDR43, AC009120.4, RNA5S17, RNA5SP249, IFT172, ENSG00000279086, NAA15, ENSG00000233036, RPS27AP15, GDPD5, AL160004.1, TMEM182, ENSG00000258895, INTS11, ACBD5, FARP1, RSPH1-DT, OAT,
MORF4L1P4, FAM120AOS, AL669970.2, SLC31A1, ABRACL, ENSG00000259661, TFG, CFAP126, HDAC10, MR1, MRNIP, FEZ2, AC010605.1, DHPS, AC103702.1, AC104521.1, ENSG00000213601, PKD1, MYMK, RNF40, KIAA1143, PPP1R16A, SMPD4, ENSG00000280406, SNX29,
ANKRD36B, CHD4, GOSR1, ABCA6, AC103853.1, AL353150.1, SMARCAD1, NRDC, ENSG00000283693, LOC124900455, MAP3K11, PHTF1, KLHL21, RNU6-361P, AL691432.2, RN7SL150P, LRAT, HCRTR1, ENSG00000270868, NSMAF, RNU6-716P, KIF26B, DNAH2, ARHGEF28, ENSG00000249423,
RGL4, AC103591.3, ENSG00000205754, ENSG00000233464, APOL3, FNIP2, LRRC28, TXNDC9, DYRK1A, ACTN4, RNU7-93P, RN7SL356P, DUSP10, GALNT7, ICA1L, COL12A1, GDF2, STPG4, AC009743.1, DNAJA1P2, OR1J1, TRCR1, GCSHP6, ENSG00000229857, MIR32,
TM7SF3, ZBTB33, AP001469.1, SH2D3C, ENSG00000283549, SEC11C, LINC00426, EYS, RHOH, LOC105375743, RNU6-92P, SLC25A3P1, ENSG00000241985, ABHD17C, ENSG00000233943, ENSG00000238268, DUS2, TMEM54, ANKS3, SCARNA16, RYR2, ITGA9-AS1, PHACTR3, ZC2HC1C, ENSG00000257564,
STK3, FBXO16, RNA5SP321, AC133552.5, JMJD1C, JTB-DT, VDAC1P9, MAPKAPK5-AS1, RIDA, ZNF180, CFAP44, AC013480.1, LOC100533631, FHOD3, TGIF2, ITSN1, MFF, KMT5A, ALG9, RAB26, OR8S21P, SCARNA7, RNU6-1266P, TBILA, CNOT9,
ENSG00000277809, LCN6, SNX27, RPL10P8, TMEM33, MSH6, ENSG00000280050, OGT, UGGT2, NOVA2, CCDC181, ENSG00000273541, CD276, LUC7L2, WNT2B, STK17B, OGFRL1, FZD4-DT, AC022182.1, ABCC9, OGG1, TEAD1, VPS41, EFHB, SLC17A9,
RN7SKP34, C12orf60, FABP5, ENSG00000242097, NRXN2, ATP6V1B1, AC011815.1, PJA2, SCARNA23, DOCK5, CHD6, GPRC5C, LOC124900305, WNT3A, LINC00612, CALHM4, RPS15AP30, AL512791.1, SHISAL2B, AL590822.2, ENSG00000197099, ENSG00000232104, TRBV7-7, NRF1, FKBP3,
AURKAIP1, AKAP3, KRT34, COL4A5, SOAT1, ZBTB20, MRPL9, CPA5, U2SURPP1, LRRC9, PHKA1, TCP1, NIPBL, GPR183, ABCB1, CENPV, AC018557.2, ATXN7L3-AS1, ENSG00000274396, ENSG00000279401, LOC100130137, MRGPRF-AS1, LINC01470, ENSG00000271576, E4F1,
PCCA, THOC2, ORMDL3, AP001007.3, POLD1, CRYBG1, XYLB, ENSG00000254197, MARCHF10, NEK9, LOC124906346, CHERP, SORBS1, PLAG1P1, MT-TP, GLIS1, RNA5SP368, MGAT3, RNU6-992P, KLHL2, GALK1, AGO2, ENSG00000232743, PHF11, ENSG00000252096,
LOC107985049, MAP3K10, DSEL-AS1, SEPTIN4, SPRY2, ENSG00000259251, CYP3A7, PMS2P3, CADPS, AL121902.1, AL110504.1, ENSG00000239828, ITCH, MAP4K1, SEC13, AC004069.1, HIRIP3, AC078906.1, DMTN, AL136295.6, RPGRIP1L, ALG6, ZMAT1, ATP5MC1, ENSG00000270024,
PPA1, HSD17B3, ADGRF1, MACROH2A1, CCDC33, ZMYM6, STXBP2, MAPK8IP3-AS1, ENSG00000249226, SELP, NUP42, ENSG00000267140, AC093510.2, C6orf118, ENSG00000223562, TBC1D23, RHOC, MYCBP2-AS2, LINC01962, MAGEB4, DIO2, ZRANB3, ENSG00000231512, CACFD1, RAB5IF,
ENSG00000166748, VPS16, ENSG00000233712, AL117348.1, ENSG00000233827, BBX, HLA-F-AS1, TRBJ2-7, MAX-AS1, ADAP2, CCDC196, GXYLT1, SH3BP1, OTUD5, ENSG00000126861, FRMPD2, AC004817.3, CEP70, ENSG00000234017, RABGAP1L, NEK10, RRM1, RPL21P112, ENSG00000283208, MIR590,
IL6ST, KIAA0319L, CCDC163, TTC28-AS1, TANGO6, ENSG00000231905, ENSG00000237557, AC106028.5, ENSG00000245526, PSMC2, AL162511.1, AC109464.2, PSCA, INTS14, MOK, KCNAB1, ENSG00000230788, RNA5SP66, RWDD2B, COCH, C2orf92, ENSG00000214200, SFSWAP, GAS7, ENSG00000242527,
TRAF3, NCAPD3, AL110292.1
